# CRTC3

Organism: Homo sapiens
Source: miEAA, miRTarBase mature

microRNAs (29):
- hsa-miR-106b-5p
- hsa-miR-124-3p
- hsa-miR-129-1-3p
- hsa-miR-129-2-3p
- hsa-miR-17-5p
- hsa-miR-20a-5p
- hsa-miR-20b-5p
- hsa-miR-28-5p
- hsa-miR-29b-1-5p
- hsa-miR-29b-2-5p
- hsa-miR-3139
- hsa-miR-383-5p
- hsa-miR-4464
- hsa-miR-4487
- hsa-miR-4748
- hsa-miR-4772-5p
- hsa-miR-514a-3p
- hsa-miR-514b-3p
- hsa-miR-519d-3p
- hsa-miR-6079
- hsa-miR-642a-3p
- hsa-miR-642b-3p
- hsa-miR-671-5p
- hsa-miR-6768-5p
- hsa-miR-6828-5p
- hsa-miR-7-5p
- hsa-miR-708-5p
- hsa-miR-92a-3p
- hsa-miR-93-5p
